Organism: Canis lupus familiaris
Source: Gene Ontology annotations
Aspect: biological process
Evidence codes: IBA biological aspect of ancestor

Genes annotated directly (1):
- GUK1 (guanylate kinase 1): involved in, IBA

GO term: GDP biosynthetic process
The chemical reactions and pathways resulting in the formation of GDP, guanosine 5'-diphosphate.
Identifier: GO:0046711
Synonyms: GDP anabolism; GDP biosynthesis; GDP formation; GDP synthesis
Parent terms: is a purine ribonucleotide biosynthetic process; is a purine ribonucleoside diphosphate biosynthetic process; is a GDP metabolic process
